Thick Ascending Limb Cell (id:602)
Homo sapiens, Enrichr library HuBMAP ASCT plus B augmented w RNAseq Coexpression

Set type: marker genes of a cell type
Resource: https://hubmapconsortium.github.io/ccf-asct-reporter/

Genes (94):
ABAT, ACSM2A, ACSM2B, ACSM5P1, AFM, AGXT2, ALDOB, AQP2, ATP6V1G3, BHMT, BSND, CACNA1E, CASR, CDH16, CLDN10, CTSL3P, CYP17A1, CYP4A11, CYP4F3, DAO, DPYS, ENAM, F11, FCAMR, FXYD2,
FXYD4, GBA3, GC, GP2, HAO2, KCNH6, KCNJ1, KCNJ15, KCNJ16, KCNK16, KL, KNG1, LOXHD1, LPA, MCCD1, MGAM, MIOX, MROH2B, NAT8, NAT8B, NHERF4, NPHS1, NPHS2, OR2T10, PAH,
PCK1, PKHD1, PLG, PRODH2, REG3G, RNF186, SCTR, SLC10A2, SLC12A1, SLC12A3, SLC13A1, SLC13A2, SLC17A1, SLC17A3, SLC17A4, SLC22A12, SLC22A2, SLC22A24, SLC22A6, SLC22A7, SLC22A8, SLC28A1, SLC2A2, SLC34A1, SLC3A1,
SLC6A13, SLC6A18, SLC6A19, SLC7A9, SMIM24, TINAG, TMEM174, TMEM176A, TMEM207, TMEM252, TMEM72, TRPC7, TRPV5, UGT1A9, UGT2A3, UGT3A1, UMOD, UPB1, UPP2
